Gene list: SYNAPTIC VESICLE
Species: Homo sapiens
Database: Enrichr library COMPARTMENTS Curated 2025
Set type: proteins located in a subcellular compartment
Resource: https://compartments.jensenlab.org/Search

Genes (134):
- AMPH (amphiphysin)
- APBA1 (amyloid beta precursor protein binding family A member 1)
- ATP2B1 (ATPase plasma membrane Ca2+ transporting 1)
- ATP6V1G1 (ATPase H+ transporting V1 subunit G1)
- ATP6V1G2 (ATPase H+ transporting V1 subunit G2)
- ATP6V1G3 (ATPase H+ transporting V1 subunit G3)
- BDNF (brain derived neurotrophic factor)
- BIN1 (bridging integrator 1)
- BORCS5 (BLOC-1 related complex subunit 5)
- BRSK1 (BR serine/threonine kinase 1)
- BSN (bassoon presynaptic cytomatrix protein)
- CLCN3 (Cl-/H+ antiporter 3)
- CLCN4 (Cl-/H+ antiporter 4)
- CLCN5 (Cl-/H+ antiporter 5)
- CLN3 (CLN3 lysosomal/endosomal transmembrane protein, battenin)
- CLTA (clathrin light chain A)
- CLTB (clathrin light chain B)
- COPS4 (COP9 signalosome subunit 4)
- COPS5 (COP9 signalosome subunit 5)
- DMXL2 (Dmx like 2)
- DOC2A (double C2 domain alpha)
- DTNBP1 (dystrobrevin binding protein 1)
- DYSF (dysferlin)
- FER1L5 (fer-1 like family member 5)
- GABRA2 (gamma-aminobutyric acid type A receptor subunit alpha2)
- GIPC1 (GIPC PDZ domain containing family member 1)
- GPRIN1 (G protein regulated inducer of neurite outgrowth 1)
- HCRT (hypocretin neuropeptide precursor)
- ICA1 (islet cell autoantigen 1)
- KIF1B (kinesin family member 1B)
- KIRREL3 (kirre like nephrin family adhesion molecule 3)
- LGI3 (leucine rich repeat LGI family member 3)
- LLGL1 (LLGL scribble cell polarity complex component 1)
- MCTP1 (multiple C2 and transmembrane domain containing 1)
- MCTP2 (multiple C2 and transmembrane domain containing 2)
- MMP12 (matrix metallopeptidase 12)
- MT3 (metallothionein 3)
- MTMR2 (myotubularin related protein 2)
- MYOF (myoferlin)
- NGF (nerve growth factor)
- NTF3 (neurotrophin 3)
- NTF4 (neurotrophin 4)
- OTOF (otoferlin)
- PICALM (phosphatidylinositol binding clathrin assembly protein)
- PICK1 (protein interacting with PRKCA 1)
- PPT1 (palmitoyl-protein thioesterase 1)
- PRRT2 (proline rich transmembrane protein 2)
- PTPRN2 (protein tyrosine phosphatase receptor type N2)
- PTPRS (protein tyrosine phosphatase receptor type S)
- RAB12 (RAB12, member RAS oncogene family)
- RAB13 (RAB13, member RAS oncogene family)
- RAB26 (RAB26, member RAS oncogene family)
- RAB3A (RAB3A, member RAS oncogene family)
- RAB3B (RAB3B, member RAS oncogene family)
- RAB3C (RAB3C, member RAS oncogene family)
- RAB3D (RAB3D, member RAS oncogene family)
- RAB40A (RAB40A, member RAS oncogene family)
- RAB40AL (RAB40A like)
- RAB40B (RAB40B, member RAS oncogene family)
- RAB40C (RAB40C, member RAS oncogene family)
- RAB43 (RAB43, member RAS oncogene family)
- RAB5A (RAB5A, member RAS oncogene family)
- RAB8A (RAB8A, member RAS oncogene family)
- RAB8B (RAB8B, member RAS oncogene family)
- RNF112 (ring finger protein 112)
- RPH3A (rabphilin 3A)
- SEMA4C (semaphorin 4C)
- SEPTIN1 (septin 1)
- SEPTIN2 (septin 2)
- SEPTIN4 (septin 4)
- SEPTIN5 (septin 5)
- SLC17A6 (solute carrier family 17 member 6)
- SLC17A7 (solute carrier family 17 member 7)
- SLC17A8 (solute carrier family 17 member 8)
- SLC18A1 (solute carrier family 18 member A1)
- SLC18A2 (solute carrier family 18 member A2)
- SLC18B1 (solute carrier family 18 member B1)
- SLC30A3 (solute carrier family 30 member 3)
- SLC32A1 (solute carrier family 32 member 1)
- SLC35D3 (solute carrier family 35 member D3)
- SLC35F1 (solute carrier family 35 member F1)
- SLC35G2 (solute carrier family 35 member G2)
- SLC4A8 (solute carrier family 4 member 8)
- SLC5A7 (solute carrier family 5 member 7)
- SLC6A17 (solute carrier family 6 member 17)
- SNAP91 (synaptosome associated protein 91)
- SNAPIN (SNAP associated protein)
- SNCAIP (synuclein alpha interacting protein)
- STON1 (stonin 1)
- STON2 (stonin 2)
- STX10 (syntaxin 10)
- STX11 (syntaxin 11)
- STX12 (syntaxin 12)
- STX19 (syntaxin 19)
- STX1A (syntaxin 1A)
- STX2 (syntaxin 2)
- STX3 (syntaxin 3)
- STX6 (syntaxin 6)
- STX7 (syntaxin 7)
- SV2A (synaptic vesicle glycoprotein 2A)
- SV2B (synaptic vesicle glycoprotein 2B)
- SV2C (synaptic vesicle glycoprotein 2C)
- SVOP (SV2 related protein)
- SYN1 (synapsin I)
- SYN2 (synapsin II)
- SYN3 (synapsin III)
- SYNDIG1 (synapse differentiation inducing 1)
- SYNGR1 (synaptogyrin 1)
- SYNGR2 (synaptogyrin 2)
- SYNGR3 (synaptogyrin 3)
- SYNGR4 (synaptogyrin 4)
- SYNPR (synaptoporin)
- SYP (synaptophysin)
- SYPL1 (synaptophysin like 1)
- SYPL2 (synaptophysin like 2)
- SYT1 (synaptotagmin 1)
- SYT12 (synaptotagmin 12)
- SYT2 (synaptotagmin 2)
- SYT4 (synaptotagmin 4)
- SYT5 (synaptotagmin 5)
- SYT7 (synaptotagmin 7)
- SYT8 (synaptotagmin 8)
- TMEM163 (transmembrane protein 163)
- TMEM230 (transmembrane protein 230)
- TOR1A (torsin family 1 member A)
- TPRG1L (tumor protein p63 regulated 1 like)
- TRAPPC4 (trafficking protein particle complex subunit 4)
- UNC13A (unc-13 homolog A)
- UNC13B (unc-13 homolog B)
- UNC13C (unc-13 homolog C)
- VAMP1 (vesicle associated membrane protein 1)
- VAMP2 (vesicle associated membrane protein 2)
- VTI1A (vesicle transport through interaction with t-SNAREs 1A)
- VTI1B (vesicle transport through interaction with t-SNAREs 1B)
